Gene list: positive regulation of t cell differentiation in thymus
Species: Homo sapiens
Database: Harmonizome dataset GO Biological Process Annotations
Description: Any process that activates or increases the frequency, rate or extent of T cell differentiation in the thymus. (Gene Ontology, GO_0033089)
Link: http://amigo.geneontology.org/amigo/term/GO:0033089
Set type: biological process
Association: gene-biological process associations from curated gene annotations
Measurement: association by literature curation

Genes (10):
ADA, ADAM8, EGR3, FOXP3, GLI2, IHH, IL7R, SHH, TESPA1, VNN1
